prefoldin complex
Candida dubliniensis CD36, Gene Ontology annotations

A multisubunit chaperone that is capable of delivering unfolded proteins to cytosolic chaperonin, which it acts as a cofactor for. In humans, the complex is a heterohexamer of two PFD-alpha and four PFD-beta type subunits. In Saccharomyces cerevisiae, it also acts in the nucleus to regulate the rate of elongation by RNA polymerase II via a direct effect on histone dynamics.

Identifier: GO:0016272
Parent terms: is a protein-containing complex
Aspect: cellular component
Evidence codes: IEA electronic annotation

Genes annotated directly (1):
- CD36_51860 (uncharacterized protein): part of, IEA
